Organism: Homo sapiens
Source: miEAA, miRPathDB WikiPathways mature

microRNAs (25):
hsa-miR-105-5p hsa-miR-1208 hsa-miR-1246 hsa-miR-126-3p hsa-miR-138-5p hsa-miR-153-3p hsa-miR-155-3p hsa-miR-155-5p hsa-miR-184 hsa-miR-193a-3p hsa-miR-196b-5p hsa-miR-19a-3p hsa-miR-206 hsa-miR-21-3p hsa-miR-21-5p hsa-miR-26a-1-3p hsa-miR-26a-5p hsa-miR-29a-3p hsa-miR-369-3p hsa-miR-376a-5p hsa-miR-382-5p hsa-miR-4280 hsa-miR-429 hsa-miR-494-3p hsa-miR-496

microRNA set: T-Cell Receptor and Co-stimulatory Signaling
